Organism: Homo sapiens
Source: Harmonizome dataset CCLE Cell Line Gene Mutation Profiles
Set type: cell line
Association: gene-cell line associations by mutation of gene in cell line
Measurement: gene mutation by hybrid capture sequencing

Genes (163):
ADAM12, ADAM17, ADAM28, ADARB2, ADGRB3, AFF3, AGAP2, AKAP12, ALPK1, ALS2, AR, ARHGEF10, ARHGEF7, ATG9B, ATP11A, ATP13A5, ATR, BCL2L1, BCL3, BCR, CACNA1F, CARD10, CARD11, CCDC50, CCR4,
CCR5, CDC73, CDKL2, CHD1, CHD8, CIT, CLTCL1, CNTN6, CSNK1G3, CTBP2, CTSV, CUBN, CXCR1, CYFIP1, DCLK3, DDR2, DNAH8, DST, DYRK1A, EEF1D, EEF2K, EIF4EBP1, EPHA10, EPHA3, EPHA6,
ETV1, FANCD2, FANCI, FLI1, FLNC, FN1, FOXP1, FSCB, GOPC, GPC3, GPR119, GRB7, GRIA3, GUCY2C, HBD, HERC2, IL21R, ILK, INSRR, ITGAV, KAT6B, KCNH2, KDR, KLK7, KMT2C,
KSR2, LEMD1, LPP, LRP1, LRRC7, MAMDC4, MAP3K1, MAP3K14, MAP3K5, MARK1, MAST4, MCM3AP-AS1, MIEN1, MSH2, MYB, MYBL2, MYH11, MYLK, MYLK2, MYO18B, MYT1, NCAM1, NEK3, NF1, NLRP3,
NR1H2, NUAK1, OBSCN, PAPPA, PATZ1, PAX3, PAX5, PCDH15, PDE4DIP, PDGFRA, PDK1, PIK3C2G, PLAT, PLCB2, PNCK, PPM1E, PRKACB, PRKDC, PRKX, PTK7, RANBP9, RBPJ, RECQL4, REM1, ROBO1,
ROR2, RPS6KL1, SACS, SOS1, STAT5A, STAT6, STIL, STK11, STK31, SYK, TAL1, TCEA1, TGFB2, TGFBR2, TLX3, TMEM123, TNNI3K, TP53, TP63, TPM3, TRIM33, TRIM37, TRIO, TRIP11, TRPS1,
TRRAP, TSC1, TSC2, TTBK1, TTN, TUFT1, UHMK1, UNC79, URB2, VEGFC, WEE1, WNT1, ZMYM2

Gene list: ALEXANDERCELLS
cell line derived from liver (Cancer Cell Line Encyclopedia)
